rhinovirus C15: curated Gene Ontology annotations
Source: UniProt-GOA
Evidence codes: ISS sequence or structural similarity

ribonucleoside triphosphate phosphatase activity (molecular function, GO:0017111)
- E5D8F2 (Genome polyprotein): enables, ISS

host cell cytoplasm (cellular component, GO:0030430)
- E5D8F2: located in, ISS

host cell cytoplasmic vesicle membrane (cellular component, GO:0044162)
- E5D8F2: located in, ISS

host cell nucleus (cellular component, GO:0042025)
- E5D8F2: located in, ISS
